# T cell differentiation in thymus

Organism: Danio rerio
Source: ZFIN single-gene phenotypes, by affected structure or process
Aspect: biological process

The process in which a precursor cell type acquires the specialized features of a T cell via a differentiation pathway dependent upon transit through the thymus.

Genes whose perturbation gives this phenotype (7):
- agtpbp1 (ATP/GTP binding carboxypeptidase 1): (disrupted) WT + MO3-agtpbp1 + MO4-tp53 ZDB-PUB-150715-18
- dnmt1 (DNA methyltransferase 1): (disrupted) dnmt1<t25501/t25501> ZDB-PUB-200626-19
- eps15l1b (epidermal growth factor receptor pathway substrate 15 like 1b): (disrupted) WT + MO1-eps15l1b + MO4-tp53 ZDB-PUB-150715-18
- slc39a6 (solute carrier family 39 member 6): (disrupted) slc39a6<zf3165/zf3165> ZDB-PUB-190312-2
- tnpo3 (transportin 3): (disrupted) tnpo3<t22074/t22074> ZDB-PUB-200624-5
- top3a (DNA topoisomerase III alpha): (disrupted) top3a<fr17/fr17>; fr101Tg ZDB-PUB-100719-44; (disrupted) top3a<t22406/t22406> (TU) ZDB-PUB-100719-44
- upf1 (UPF1 RNA helicase and ATPase): (disrupted) upf1<t20450/t20450> ZDB-PUB-200624-5

Identifier: GO:0033077
Synonyms: thymic T cell differentiation; thymocyte cell differentiation; thymocyte differentiation
Parent terms: is a T cell differentiation
